Organism: Caenorhabditis elegans
Source: WormEnrichr library RNAi Phenotypes WormBase 2018
Set type: genes associated with a phenotype

Genes (16):
ceh-22 cyd-1 efl-1 cdk-4 mom-5 cki-1 egl-43 top-3A dpl-1 fos-1 gon-4 cye-1 fzr-1 cki-2 mig-5 hda-1

Gene list: somatic gonad development variant WBPhenotype:0000399
